microRNA set: negative regulation of brown fat cell differentiation (GO:1903444)
Species: Mus musculus
Database: miEAA, GO Annotations indirect mature

microRNAs (6):
mmu-miR-124-3p, mmu-miR-129-5p, mmu-miR-29a-3p, mmu-miR-29b-3p, mmu-miR-450b-5p, mmu-miR-692
